# cel-miR-70

Organism: Caenorhabditis elegans
Source: TargetScan Worm 6.2
Method: predicted from conserved seed matches in 3' UTRs; 8mer sites are usually the strongest, then 7mer-m8 and 7mer-A1

Predicted targets with a conserved site (42):
- act-4 (Actin;Actin-4)
- arf-1 (ADP-ribosylation factor 1-like 2)
- ast-1 (Transcription factor ast-1)
- B0361.9 (PAN domain-containing protein)
- C05C9.1 (BPI2 domain-containing protein)
- cbs-1 (Cystathionine beta-synthase cbs-1)
- cpg-18 (Chondroitin ProteoGlycan)
- cpg-19 (Chondroitin ProteoGlycan)
- csq-1 (Calsequestrin)
- daz-1 (DAZ protein 1)
- dyf-1 (Tetratricopeptide repeat protein 30 homolog)
- eat-16 (RGS domain-containing protein;Regulator of G-protein signaling 7)
- eef-1A.2 (Elongation factor 1-alpha)
- efhd-1 (EF-hand domain-containing protein)
- F35G2.1 (Sulfhydryl oxidase)
- F43G6.4 (uncharacterized protein)
- F45E1.3
- F52G3.5 (ShKT domain-containing protein)
- fat-6 (Delta(9)-fatty-acid desaturase fat-6)
- gcy-35 (Guanylate cyclase domain-containing protein;Soluble guanylate cyclase gcy-35)
- hmgr-1 (3-hydroxy-3-methylglutaryl coenzyme A reductase)
- ifet-1 (Translational repressor ifet-1)
- isp-1 (Cytochrome b-c1 complex subunit Rieske, mitochondrial)
- K01B6.3 (uncharacterized protein)
- K10D3.4 (BPTI/Kunitz inhibitor domain-containing protein)
- metr-1 (putative methionine synthase)
- miga-1 (MItoGuArdin homolog)
- ntl-4 (CCR4-NOT transcription complex subunit 4)
- ogdh-1 (2-oxoglutarate dehydrogenase, mitochondrial;oxoglutarate dehydrogenase (succinyl-transferring))
- pcca-1 (Propionyl-CoA carboxylase alpha chain, mitochondrial)
- peptidase
- pmt-1 (Phosphoethanolamine N-methyltransferase 1)
- R12C12.5 (Charged multivesicular body protein 4b)
- rpn-7 (26S proteasome non-ATPase regulatory subunit 6)
- sams-1 (putative S-adenosylmethionine synthase 1)
- samt-1 (Molybdate-anion transporter)
- sao-1 (GYF domain-containing protein;Suppressor of aph-1)
- scyl-1 (Protein kinase domain-containing protein)
- spin-3 (Major facilitator superfamily (MFS) profile domain-containing protein)
- strt-7 (Phosphatidylcholine transfer protein)
- tag-273 (LIM zinc-binding domain-containing protein)
- ztf-11 (Zinc finger protein ztf-11)
